Gene set: Spinal Meningioma
Species: Homo sapiens
Database: Enrichr library DisGeNET
Set type: genes associated with a disease
Resource: https://www.disgenet.org

Genes (15):
- AKT1 (AKT serine/threonine kinase 1)
- ALAD (aminolevulinate dehydratase)
- BAP1 (BRCA1 associated deubiquitinase 1)
- CST3 (cystatin C)
- CSTB (cystatin B)
- CTSL (cathepsin L)
- HES1 (hes family bHLH transcription factor 1)
- MLLT10 (MLLT10 histone lysine methyltransferase DOT1L cofactor)
- NF1 (neurofibromin 1)
- NF2 (NF2, moesin-ezrin-radixin like (MERLIN) tumor suppressor)
- PGR (progesterone receptor)
- PTEN (phosphatase and tensin homolog)
- SMARCA1 (SNF2 related chromatin remodeling ATPase 1)
- SMARCE1 (SWI/SNF related BAF chromatin remodeling complex subunit E1)
- SMO (smoothened, frizzled class receptor)
